Organism: Caenorhabditis elegans
Source: WormEnrichr library GO Biological Process GeneRIF
Set type: genes linked to the term through PubMed papers that mention both

Genes (24):
hmt-1, dyn-1, ipla-1, figl-1, cnk-1, sod-2, stim-1, lin-45, cat-2, cep-1, rme-1, dnj-1, lin-2, sta-1, ttn-1, unc-103, knl-1, sod-3, sun-1, par-3, psr-1, nono-1, cyk-4, unc-43

Gene list: protein oligomerization (GO:0051259)
